Organism: Caenorhabditis elegans
Source: WormEnrichr library Gene Interaction Hubs BioGRID 2018
Set type: interaction partners of the named gene

Genes (10):
let-60, sma-6, egl-15, let-756, sem-5, bar-1, sos-1, daf-2, let-23, glp-1

Gene list: CELE F54D5.5
